Organism: Homo sapiens
Source: Harmonizome dataset GeneRIF Biological Term Annotations
Set type: biological term
Association: gene-biological term associations from literature-supported statements describing functions of genes
Measurement: association by literature curation

Genes (20):
CD40 CD40LG CXCL10 DOCK8 FERMT1 IL11 IL11RA INHA IRS1 MAOA MVK NAMPT PIK3CD PTPRC SHBG SNCA STAT3 TYK2 VEGFA XRCC1

Gene list: hyper
